# protein localization to chromosome

Organism: Sus scrofa
Source: Gene Ontology annotations
Aspect: biological process
Evidence codes: IEA electronic annotation

Any process in which a protein is transported to, or maintained at, a specific location on a chromosome.

Genes annotated directly (2):
- RPA1 (replication protein A1): involved in, IEA
- G2E3 (G2/M-phase specific E3 ubiquitin protein ligase): involved in, IEA

Further genes annotated to more specific terms (53):
MMS22L, RB1, PLK1, RHNO1, TP53BP1, ATRX, TERF2, SLF1, AURKB, WAPL, MCM8, TPP1, ZWILCH, KNL1, ACD, BRD2, MCM9, TERF2IP, FAM47E, PARP1, HASPIN, SLF2, ATR, BUB3, CDK1,
TNKS2, HTATSF1, TNRC18, BRD3, LEMD2, IK, INTS6, PPHLN1, ZW10, TINF2, MTBP, ESR1, ZMYND8, TNKS, SIRT6, SPDL1, TOPBP1, H2AX, TONSL, MDC1, APLF, XRCC5, RAD21, INTS8, HLTF,
CENPA, LEF1, UHRF1

Identifier: GO:0034502
Synonyms: protein localisation to chromosome
Parent terms: is a protein localization to organelle
Child terms with annotated genes: protein localization to chromosome, telomeric region (10); protein localization to chromatin (22); protein localization to chromosome, centromeric region (12); protein localization to condensed chromosome (10); protein localization to site of double-strand break (10)
